DNA/RNA helicase activity (GO:0033677)
Homo sapiens, miEAA, GO Annotations indirect mature

microRNAs (162):
hsa-miR-1-3p, hsa-miR-1-5p, hsa-miR-101-3p, hsa-miR-1180-3p, hsa-miR-1184, hsa-miR-1227-3p, hsa-miR-124-3p, hsa-miR-1260a, hsa-miR-1260b, hsa-miR-1285-5p, hsa-miR-1304-3p, hsa-miR-1343-3p, hsa-miR-185-5p, hsa-miR-186-5p, hsa-miR-18a-3p, hsa-miR-193b-3p, hsa-miR-197-3p, hsa-miR-20b-3p, hsa-miR-23b-3p, hsa-miR-27b-5p, hsa-miR-28-5p, hsa-miR-30a-5p, hsa-miR-30b-5p, hsa-miR-3139, hsa-miR-3145-5p,
hsa-miR-3153, hsa-miR-3154, hsa-miR-3173-3p, hsa-miR-3175, hsa-miR-3194-3p, hsa-miR-3202, hsa-miR-320a-3p, hsa-miR-320b, hsa-miR-329-3p, hsa-miR-342-3p, hsa-miR-342-5p, hsa-miR-362-3p, hsa-miR-3680-5p, hsa-miR-3714, hsa-miR-376c-3p, hsa-miR-378g, hsa-miR-3925-5p, hsa-miR-3973, hsa-miR-3974, hsa-miR-4306, hsa-miR-4328, hsa-miR-4418, hsa-miR-4437, hsa-miR-4463, hsa-miR-4494,
hsa-miR-4503, hsa-miR-4510, hsa-miR-4533, hsa-miR-455-5p, hsa-miR-4641, hsa-miR-4644, hsa-miR-4674, hsa-miR-4681, hsa-miR-4703-3p, hsa-miR-4707-3p, hsa-miR-4709-5p, hsa-miR-4710, hsa-miR-4715-3p, hsa-miR-4717-3p, hsa-miR-4722-3p, hsa-miR-4722-5p, hsa-miR-4742-3p, hsa-miR-4789-3p, hsa-miR-4802-3p, hsa-miR-483-5p, hsa-miR-484, hsa-miR-5003-5p, hsa-miR-508-5p, hsa-miR-509-3-5p, hsa-miR-509-5p,
hsa-miR-518a-5p, hsa-miR-527, hsa-miR-548a-5p, hsa-miR-548ab, hsa-miR-548ad-5p, hsa-miR-548ae-5p, hsa-miR-548ak, hsa-miR-548am-5p, hsa-miR-548ap-5p, hsa-miR-548aq-5p, hsa-miR-548ar-5p, hsa-miR-548as-5p, hsa-miR-548au-5p, hsa-miR-548ay-5p, hsa-miR-548b-5p, hsa-miR-548bb-5p, hsa-miR-548c-5p, hsa-miR-548d-5p, hsa-miR-548h-5p, hsa-miR-548i, hsa-miR-548j-5p, hsa-miR-548m, hsa-miR-548o-5p, hsa-miR-548u, hsa-miR-548w,
hsa-miR-548y, hsa-miR-551b-5p, hsa-miR-5582-5p, hsa-miR-559, hsa-miR-5681a, hsa-miR-5691, hsa-miR-577, hsa-miR-582-5p, hsa-miR-600, hsa-miR-605-3p, hsa-miR-6077, hsa-miR-6079, hsa-miR-6127, hsa-miR-6129, hsa-miR-6130, hsa-miR-6133, hsa-miR-615-5p, hsa-miR-622, hsa-miR-651-3p, hsa-miR-6510-5p, hsa-miR-6512-5p, hsa-miR-6727-3p, hsa-miR-6731-5p, hsa-miR-6733-5p, hsa-miR-6739-5p,
hsa-miR-6742-3p, hsa-miR-6747-3p, hsa-miR-6750-3p, hsa-miR-6758-5p, hsa-miR-6760-5p, hsa-miR-6783-3p, hsa-miR-6783-5p, hsa-miR-6792-5p, hsa-miR-6800-5p, hsa-miR-6805-3p, hsa-miR-6808-5p, hsa-miR-6824-5p, hsa-miR-6830-5p, hsa-miR-6845-3p, hsa-miR-6852-5p, hsa-miR-6856-5p, hsa-miR-6873-5p, hsa-miR-6885-3p, hsa-miR-6890-3p, hsa-miR-6891-5p, hsa-miR-6893-5p, hsa-miR-708-5p, hsa-miR-7155-5p, hsa-miR-7156-3p, hsa-miR-7161-5p,
hsa-miR-744-5p, hsa-miR-7704, hsa-miR-8085, hsa-miR-8087, hsa-miR-8485, hsa-miR-873-5p, hsa-miR-890, hsa-miR-939-3p, hsa-miR-940, hsa-miR-941, hsa-miR-942-3p, hsa-miR-9500
